Organism: Homo sapiens
Source: Harmonizome dataset DGIdb Drug Targets 2026
Set type: drug
Association: protein-drug associations by data aggregation and curation
Measurement: association by data aggregation

Genes (33):
CHD1 FOXP3 MISP PERP CCNK SPIDR TP53AIP1 GNL3 PPP2R5D FOXO1 IGF2BP2 HMMR GCKR EPHA6 MDM4 RBX1 CBR3 IRS1 SLC28A3 HLA-DQA1 HLA-DQB1 KCNQ1 PIK3R2 ABCC1 TOP2A
ABCC2 SLCO1B1 INSR HLA-DRB1 NOS1 ABCG2 TUBB2A TP53

Set: EPIRUBICIN
Link: https://dgidb.org/results?searchType=drug&searchTerms=EPIRUBICIN
